GO term: negative regulation of meiotic cell cycle
Species: Saccharomyces cerevisiae S288C
Database: Gene Ontology annotations
Description: Any process that stops, prevents or reduces the rate or extent of progression through the meiotic cell cycle.
Identifier: GO:0051447
Synonyms: down regulation of progression through meiotic cell cycle; down-regulation of progression through meiotic cell cycle; downregulation of progression through meiotic cell cycle; negative regulation of meiotic cell cycle progression; negative regulation of progression through meiotic cell cycle
Parent terms: is a negative regulation of cell cycle; is a regulation of meiotic cell cycle; is a negative regulation of reproductive process
Regulates: negatively regulates meiotic cell cycle
Child terms with annotated genes: negative regulation of sexual sporulation resulting in formation of a cellular spore (3); negative regulation of meiotic nuclear division (24); negative regulation of meiotic cell cycle phase transition (3)
Aspect: biological process
Evidence codes: IEA electronic annotation; IMP mutant phenotype

Genes annotated directly (2):
- CDC28 (cyclin-dependent serine/threonine-protein kinase CDC28): involved in, IMP PMID:12081645
- SWE1 (tyrosine protein kinase SWE1): involved in, IEA

Further genes annotated to more specific terms (28):
- CPR1 (peptidylprolyl isomerase CPR1)
- DDC1 (Ddc1p)
- DOT1 (histone methyltransferase DOT1)
- FPR3 (peptidylprolyl isomerase FPR3)
- HOP1 (Hop1p)
- HOS2 (histone deacetylase HOS2)
- HOS4 (Hos4p)
- HST1 (histone deacetylase HST1)
- IPL1 (aurora kinase)
- MDS3 (Mds3p)
- MEK1 (serine/threonine protein kinase MEK1)
- MPS1 (serine/threonine/tyrosine protein kinase MPS1)
- PCH2 (Pch2p)
- PDR16 (phosphatidylinositol transporter)
- PPH3 (phosphoprotein phosphatase PP4 catalytic subunit PPH3)
- PSY2 (Psy2p)
- PSY4 (Psy4p)
- RED1 (Red1p)
- RME1 (Rme1p)
- RPD3 (histone deacetylase RPD3)
- SET2 (histone methyltransferase SET2)
- SET3 (histone-binding protein SET3)
- SIF2 (Sif2p)
- SNF3 (glucose sensor)
- SNT1 (Snt1p)
- SUB1 (chromatin-binding transcription coactivator SUB1)
- SUM1 (Sum1p)
- ZIP1 (Zip1p)
